Cardiomyocyte Migration
Homo sapiens, miEAA, TAM Function precursor

microRNAs (2):
- hsa-mir-424
- hsa-mir-222
